Relations of Homo sapiens TRIM77 in curated interaction databases, through Pathway Commons

TRIM77 interacts with H2BC5 (IntAct/BioGRID) [PMID 30021884].